Organism: Homo sapiens
Source: Enrichr library BioPlex 2017
Set type: proteins that physically interact with the named protein or belong to its complex
Resource: http://bioplex.hms.harvard.edu/

Genes (21):
- CST1 (cystatin SN)
- DIS3 (DIS3 exosome endoribonuclease and 3'-5' exoribonuclease)
- EXOSC1 (exosome component 1)
- EXOSC10 (exosome component 10)
- EXOSC2 (exosome component 2)
- EXOSC3 (exosome component 3)
- EXOSC4 (exosome component 4)
- EXOSC5 (exosome component 5)
- EXOSC6 (exosome component 6)
- EXOSC7 (exosome component 7)
- EXOSC8 (exosome component 8)
- EXOSC9 (exosome component 9)
- MPHOSPH6 (M-phase phosphoprotein 6)
- MTREX (Mtr4 exosome RNA helicase)
- NOL11 (nucleolar protein 11)
- RBM7 (RNA binding motif protein 7)
- UTP15 (UTP15 small subunit processome component)
- WDR43 (WD repeat domain 43)
- WDR75 (WD repeat domain 75)
- ZCCHC8 (zinc finger CCHC-type containing 8)
- ZFC3H1 (zinc finger C3H1-type containing)

Gene list: C1D
